# NAD(P)H dehydrogenase (quinone) activity

Organism: Canis lupus familiaris
Source: Gene Ontology annotations
Aspect: molecular function
Evidence codes: IBA biological aspect of ancestor; IEA electronic annotation

Catalysis of the reaction: NAD(P)H + H+ + a quinone = NAD(P)+ + a quinol.

Genes annotated directly (2):
- NQO2 (N-ribosyldihydronicotinamide:quinone dehydrogenase 2): enables, IBA; IEA
- NQO1 (NAD(P)H quinone dehydrogenase 1): enables, IEA; IBA

Further genes annotated to more specific terms (3):
- VAT1 (vesicle amine transport 1)
- CBR4 (carbonyl reductase 4)
- CBR3 (carbonyl reductase 3)

Identifier: GO:0003955
Parent terms: is a oxidoreductase activity, acting on NAD(P)H, quinone or similar compound as acceptor
Child terms with annotated genes: NADPH dehydrogenase (quinone) activity (3); NADH dehydrogenase (quinone) (non-electrogenic) activity (1)
